Structure: SMBVL
Species: Caenorhabditis elegans
Database: Alliance of Genome Resources curated wild-type expression
Description: Ring motor neuron/interneuron, has a posteriorly direct ed process that runs sublaterally
Identifier: WBbt:0004974
Parent terms: is a SMB; is a head neuron; is a embryonic cell; part of ventral ganglion (ant)

Genes expressed here (38):
- acr-2 (Acetylcholine receptor subunit beta-type acr-2): (Nematoda Life Stage, in situ reporter) PMID:33378642
- ceh-100 (Homeobox domain-containing protein): (L4 larva Ce, expression assay) PMID:32814896
- ceh-18 (Homeobox protein ceh-18;POU domain protein): (L4 larva Ce, in situ reporter) PMID:32814896
- ceh-21 (Homeobox protein ceh-21): (L4 larva Ce, in situ reporter) PMID:32814896
- ceh-24 (Homeobox protein ceh-24): (Nematoda Life Stage, in situ reporter) PMID:28244369; (Nematoda Life Stage, in situ reporter) PMID:33378642; 2 more
- ceh-30 (Homeobox protein ceh-30): (L4 larva Ce, in situ reporter) PMID:32814896
- ceh-38 (Homeobox protein ceh-38;One cut domain family member): (L4 larva Ce, in situ reporter) PMID:32814896
- ceh-39 (Homeobox protein ceh-39): (L4 larva Ce, in situ reporter) PMID:32814896
- ceh-41 (Homeobox domain-containing protein): (L4 larva Ce, in situ reporter) PMID:32814896
- ceh-44 (Homeobox protein cut-like ceh-44): (L4 larva Ce, expression assay) PMID:32814896
- ceh-48 (One cut domain family member): (L4 larva Ce, in situ reporter) PMID:32814896
- ceh-58 (Homeobox domain-containing protein): (L4 larva Ce, expression assay) PMID:32814896
- ceh-74 (Homeobox domain-containing protein): (L4 larva Ce, in situ reporter) PMID:32814896
- ceh-82 (Homeobox domain-containing protein): (L4 larva Ce, in situ reporter) PMID:32814896
- ceh-88 (Homeobox domain-containing protein): (L4 larva Ce, in situ reporter) PMID:32814896
- ceh-89 (Homeodomain-only protein): (L4 larva Ce, expression assay) PMID:32814896
- cho-1 (High-affinity choline transporter 1): (Nematoda Life Stage, in situ reporter) PMID:26705699; (Nematoda Life Stage, in situ reporter) PMID:33378642
- cog-1 (Homeobox domain-containing protein): (L4 larva Ce, in situ reporter) PMID:32814896
- efn-2 (Ephrin RBD domain-containing protein): (Nematoda Life Stage, in situ reporter) PMID:23979582
- exc-7 (RRM domain-containing protein): (newly molted young adult hermaphrodite Ce, expression assay) PMID:32550450
- flp-12 (FMRF-Like Peptide): (Nematoda Life Stage, in situ reporter) PMID:15236235; (Nematoda Life Stage, in situ reporter) PMID:26305787; 1 more
- glr-4 (GLutamate Receptor family (AMPA)): (Nematoda Life Stage, in situ reporter) PMID:33378642
- hecw-1 (E3 ubiquitin-protein ligase hecw-1): (Nematoda Life Stage, in situ reporter) PMID:24098140
- lad-2 (Ig-like domain-containing protein;Neuroglian): (Nematoda Life Stage, in situ reporter) PMID:33378642
- lim-4 (LIM/homeobox protein lim-4): (L4 larva Ce, in situ reporter) PMID:32814896; (larva Ce, in situ reporter) PMID:26305787; 2 more
- lin-41 (Protein lin-41): (Nematoda Life Stage, expression assay) PMID:35622497
- nlp-49 (Neuropeptide-Like Protein): (Nematoda Life Stage, in situ reporter) PMID:30201834
- odr-2 (Homolog of Odr-2 (Two);Protein quiver;Protein sleepless): (Nematoda Life Stage, in situ reporter) PMID:11139503
- ser-2 (G-protein coupled receptors family 1 profile domain-containing protein;Tyramine receptor Ser-2): (Nematoda Life Stage, in situ reporter) PMID:33378642
- sox-3 (Transcription factor sox-3): (Nematoda Life Stage, RNA in situ) PMID:26153233
- unc-17 (Vesicular acetylcholine transporter unc-17): (Nematoda Life Stage, in situ reporter) PMID:26705699
- unc-42 (Homeobox protein unc-42): (Nematoda Life Stage, immunohistochemistry) PMID:10207148; (Nematoda Life Stage, in situ reporter) PMID:26705699
- unc-7 (Innexin;Innexin unc-7): (Nematoda Life Stage, in situ reporter) PMID:19621339
- unc-8 (Degenerin unc-8): (Nematoda Life Stage, in situ reporter) PMID:33378642
- unc-9 (Innexin;Innexin unc-9): (Nematoda Life Stage, in situ reporter) PMID:19621339
- vab-3 (Paired box protein 6 homolog): (L4 larva Ce, in situ reporter) PMID:32814896
- vab-8 (Kinesin-like protein vab-8): (Nematoda Life Stage, immunohistochemistry) PMID:9581759
- zfh-2 (Zinc Finger and Homeobox;Zinc finger homeobox protein 4;Zinc finger protein): (L4 larva Ce, expression assay) PMID:32814896
